periventricular nodular heterotopia 9
Xenopus laevis, Alliance of Genome Resources disease annotations

A periventricular nodular heterotopia characterized as a malformation of cortical development that has material basis in heterozygous mutation in the MAP1B gene on chromosome 5q13.

Identifier: DOID:0061246
Synonyms: PVNH9
Parent terms: is a periventricular nodular heterotopia; is a autosomal dominant disease
Evidence codes: IEA electronic annotation

Associated genes (2):
- map1b.L (microtubule associated protein 1B L homeolog): implicated via orthology, IEA based on MAP1B (Hsa)
- map1b.S (microtubule associated protein 1B S homeolog): implicated via orthology, IEA based on MAP1B (Hsa)
